# small intestinal sarcoma

Organism: Homo sapiens
Source: Harmonizome dataset DISEASES Text-mining Gene-Disease Association Evidence Scores
Set type: disease
Association: gene-disease associations from automated text-mining of biomedical literature
Measurement: association by text-mining

A sarcoma and malignant tumor of small intestine that is located_in the small intestine. (Human Disease Ontology, DOID_5272)

Genes (7):
- ANO1 (anoctamin 1)
- IHH (Indian hedgehog signaling molecule)
- CD34 (CD34 molecule)
- IGF2 (insulin like growth factor 2)
- CSN1S1 (casein alpha s1)
- GCG (glucagon)
- FUS (FUS DNA/RNA binding protein)
